Breast_Speers09_52genes_IDKinasesOverExpressed
Homo sapiens, GeneSigDB

Table 2. Kinases identified in analysis as most highly overexpressed in ER-negative tumors

Tissue: Breast
Study organism: Human
Platform: affy_U133A
Source paper: PMID 19808870, Table21

Genes (50):
PFKP, PDXK, BUB1B, RAF1, EPHA2, PIK3CB, MAP3K5, LIMK2, PGK1, LCK, AURKB, MAP4K2, CDC7, DAPK1, UGP2, MAP2K6, MIB1, MELK, PRKX, TLR1, PIM1, MPZL1, EPHB2, LYN, STK17B,
EPHB4, STK38L, AK2, PTK7, UCK2, CCL4, SMG1, CDK1, MALT1, MET, CHEK1, SGK1, CXCL10, SRPK1, VRK2, IRAK1, MAPK1, YES1, RPS6KA1, MAP4K4, TTK, EPHB6, RYK, PRPS1, EGFR
